Organism: Danio rerio
Source: ZFIN single-gene phenotypes, by affected structure or process
Aspect: zebrafish anatomy

Genes whose perturbation gives this phenotype (4):
- fer (fer tyrosine kinase): (decreased amount) AB + MO3-fer ZDB-PUB-171124-4
- csf3r (colony stimulating factor 3 receptor): (neutrophil decreased amount) csf3r<mdu5/mdu5> ZDB-PUB-181127-16
- tfec (transcription factor EC): (decreased amount) tfec<ug103/ug103> ZDB-PUB-160713-4
- drll.3 (draculin-like, tandem duplicate 3): (nucleate erythrocyte decreased amount) sd2Tg + MO1-drll.3 ZDB-PUB-140724-10

Phenotype: circulating cell
A cell which moves among different tissues of the body, via blood, lymph, or other medium.
Identifier: ZFA:0009043
Synonyms: circulating cells
Parent terms: is a cell
